# FBXL19 (F-box and leucine rich repeat protein 19)

Organism: Homo sapiens
Source: ChEA3, ARCHS4 co-expression library
Content: the 300 genes whose expression follows the factor's most closely across public RNA-seq samples

Co-expressed genes (300):
NACC1, MAZ, PRRC2A, SCAF1, U2AF2, SCRIB, ATXN7L3, TRIM28, INTS1, SBF1, LMNB2, ZC3H7B, TAOK2, EEF2, PRR12, BTBD2, CIC, SREBF2, CARM1, HNRNPL, NELFB, ERF, NEURL4, MTA1, STRN4,
FBRSL1, ADGRL1, PRKCSH, DVL1, BAG6, ZNF598, ZNF512B, PPP1R9B, TRAF7, KLF16, RANGAP1, PRPF19, CEP170B, SMG5, REXO1, ATN1, KDM5C, HCFC1, LLGL1, UPF1, PRRC2B, CENPB, HNRNPUL1, IRF2BP1, FSCN1,
MLLT1, ZNF768, LRP3, ILF3, ARF3, CLUH, PTPA, PCNX3, MEGF8, DAZAP1, GIT1, VARS1, KLC2, TNPO2, INCENP, SYNGAP1, USP5, ZNF865, PPP6R1, B4GALNT4, CPSF1, MAPK8IP3, CSNK1G2, RCC2, GTF3C1,
HDGF, CAPN15, SNRNP70, POLRMT, RAVER1, SYMPK, EIF4G1, PIP5K1C, CDC42BPB, HIRA, UBA1, CALM3, PKN1, TNRC18, PPFIA3, PBX2, TMEM259, RIMS4, GCN1, GANAB, ATP13A2, MYBBP1A, PIK3R2, SF3A2, LZTS2,
GNB1, LMNB1, PKD1P1, ATAD3A, TCF3, INPPL1, DCAF15, WIZ, ARFGAP1, LMTK3, NCOR2, GSK3A, CHERP, LSM14B, ZDHHC8, MINK1, TELO2, TMEM132A, RNF40, MOGS, RAI1, GATAD2A, ANKRD52, AKT1, DNAJC5,
MAP3K10, UBE2M, RNF187, SENP3, MTA2, NLGN2, SLC4A2, SPTBN2, PTPN23, UBTF, ARHGDIA, PPP1R12C, ZNF787, IRAK1, ACAP3, CCAR2, CLSTN1, SSRP1, DGKZ, B4GALT2, NYAP1, PSMD3, REPIN1, AP3D1, ATXN2L,
ACIN1, LRFN4, NOP9, CHD4, GNB2, KIFC2, ABL1, ZMIZ2, PES1, MBD3, BLTP2, ANAPC2, NCLN, BRSK1, FBRS, FAM171A2, POLD1, STK11, LARP1, FAM168B, BOP1, TTLL12, YBX1, PITPNM1, HNRNPUL2-BSCL2,
PLCG1, RECQL4, RAB35, SKI, DAB2IP, DHX37, UBQLN4, SMARCA4, SH3GL1, LRRC4B, EVI5L, BCR, HNRNPAB, MAP7D1, PLEKHM2, ZNF282, CAD, CBARP, PTMS, ADGRB2, DCTN1, PLPPR3, DYNLL2, SETD1A, DGCR2,
PTPRS, NCS1, SART1, TKT, EIF3C, APH1A, DLG4, PELP1, PLCB3, HS6ST1, PLXNA1, LONP1, THOP1, MTSS2, PNPLA6, PHRF1, GIPC1, CTXN1, PRPF8, GLYR1, MPRIP, KMT2B, AP2A1, ASPNAT, MAP2K2,
FUS, SGSM2, KHSRP, HCN2, NT5DC2, ARHGAP35, SUPT6H, KIFC1, YWHAG, DDX54, GOLGA2P7, ULK1, NOC2L, SEPTIN9, ZNF358, TNK2, TAF15, PPP1R26, CLSTN3, CNOT12, KIF1A, NFE2L1, SH3BP5L, AKT1S1, CDK16,
PLXNB2, EHMT2, ARHGAP39, YKT6, EPHB4, GIGYF1, ZNF777, CIZ1, SF1, CSNK1E, TTYH3, TBC1D9B, AGRN, EIF3B, DDB1, STMN3, EPN1, TMEM63B, PIEZO1, SOX12, SRRT, AP1S1, UBALD1, SELENON, SLC25A23,
RCOR2, CLIP2, NSMF, CHD3, BCAR1, MGAT4B, TSSK5P, KCTD17, SZRD1, USP19, MGAT5B, SLC25A22, SH3GLB2, PKM, BCL9L, PDZD4, MAPK8IP1, TBC1D10B, SRRM2, FKBP4, ALYREF, OGFR, CCDC85C, LRRC59, NDOR1
